Organism: Gallus gallus
Source: Gene Ontology annotations
Aspect: molecular function
Evidence codes: IBA biological aspect of ancestor; IEA electronic annotation; ISS sequence or structural similarity

Genes annotated directly (3):
- PSTK: enables, IBA
- ACAD11 (acyl-CoA dehydrogenase family member 11): enables, ISS
- FN3KRP: enables, IBA; IEA

Genes annotated directly: enables, IEA (446):
EPHB6, IP6K2, MPP6, STK40, PTK2, GRK4, PRAG1, MLK4, PRKCI, CHEK2, A0A8V0YXK2, ALDH18A1, ROCK1, FER, VRK1, TJP2, PAK3, CDK7, TRIO, NTRK2, SGK494, TPK1, SLK, CDK6, FGFR1,
CDKL2, NEK4, NEK3, AGK, PIP5K1B, ADPGK, PIP5K1C, CAMK1D, PIK3C2G, PI4K2B, A0A8V0XEA3, ROCK2, GK2, PKN2, ULK3, AXL, EPHA4, PRKX, ROR1, ERN1, TEC, CDK19, BMX, PLK4, KDR,
GRK6, PRKCA, NEK5, RIPK4, CLK3, ITK, LATS2, SIK1, PRKG1, DDR2L, CSNK2A1, CDK2, MAP3K4, PRKACA, PSKH1, DYRK3, NRK, EGFR, MAP2K2, CLK4, PLK3, SBK1, DGKZ, CDK12, PRPF4B,
ULK2, DGKI, PIK3C2B, TGFBR1, PRKAA2, MAP2K4, ATR, PINK1, MAGI1, HIPK2, IP6K1, ALK, A0A8V0ZRX3, FN3K, PTK7, DSTYK, CAMK2D, GK5, STK32A, STK17A, WNK2, CDK3, MTOR, MPP5, VRK3,
MOS, TRRAP, FLT3, A0A8V1AH12, LOC101750560, PIKFYVE, DAPK1, MAGI3, STK32B, PRKCE, EIF2AK1, TAOK1, WNK4, DDR1, ITPKC, STK38, MAP3K5, RET, ANKK1, RPS6KA1, SNRK, ATVR1, CDK10, DCLK2, EIF2AK4,
AURKB, SBK2, PIK3CB, MAST3, CDK5, ACVR1C, CDKL1, CDK9, PAK1, RPS6KA3, TNK2, MAPK15, PIP4K2C, PIP5K1A, SRPK1, FGFR4, LOC107050335, CDC2L1, LATS1, RPS6KB2, TNIK, HUNK, PIM3, CDK8, PIK3R4,
CCNH, LOC418114, DAPK2, BRAF, MAGI2, SGK2, DGKB, SIK3, MAPK8, PRKD1, CSNK1G2, MAPK10, LOC100857512, BRSK1, CKB, PIK3C3, CDK1, STK38L, PIK3CA, PIK3CD, MPP2, ABL2, FLT1, MYLKSML, MAST2,
MPP3, IRAK4, NLK, CAMK4, MYLK, MAP3K15, PDK1, EPHA8, STK35, MARK3, MAP3K6, ROS1, TEK, BCKDK, EIF2AK3, RPS6KA6, RIPK1, MAP3K20, CDK14, NTRK3, UCK2, ERN2, DGKQ, DLG3, CKMT1B,
CAMK2G, NUAK2, DLG5, ITPKA, CASK, PDIK1L, PIP4K2B, STK32C, MKNK1, MATK, PDGFRA, TKFC, EPHA3, WEE2, PDK3, PAK2, CDK17, DGKH, CDC42BPB, JAK1, GAK, GRK2, ATM, SBK3, DGKE,
EPHB2, LOC107050692, PBK, KALRN, INSRR, MAST4, CDC42BPA, PRKCH, STYK1, FLT4, AKT3, EPHA2, MYLK4, AAK1, OBSCN, DGKD, DAPK3, DCAKD, LOC426385, PHKG1, PI4KB, AKT1, UCKL1, KSR2, ACVRL1,
NEK7, DDR2, HCK, AATK, HIPK3, PLK2, NEK8, A0A8V0YTP2, LRRK2, PIK3CG, CDK13, CAMK4L, CDKL5, MKNK2, CSF1R, CKMT2, TSSK6, STK36, POMK, MAP4K4, MST1R, CLK2, NEK9, ZAP70, VRK2,
DGKG, MAP3K1, PASK, LOC107050147, EIF2AK2, TLK2, TSSK6L, MOK, MAP3K13, SHPK, LOC776992, SRC, STK17B, LRGUK, ERBB4, EPHB1, PRKD3, A0A8V1ACL2, NEK10, MAP3K19, PKN3, WEE1, MAP2K6, WNK1, NEK1,
NEK6, DLG2, PRKCZ, CERK, ERBB2, ACVR1B, BTK, PI4K2A, GSK3A, MYLK2, DYRK1A, BUB1, PTK6, CAMK2B, FGFR2, MPP7, MERTK, HIPK1, FGFR3, MARK1, TESK1, MAP3K7, LYN, PIP4K2A, NUAK1,
LOC107051134, BMPR1A, MAP3K12, NIM1K, TJP1, STK10, PDPK1, MYO18B, MAP2K5, MAP2K1, RBKS, NEK11, MYO3B, DCLK3, PEAK1, PRKG2, MELK, MYLK3, TXK, MAPKAPK3, RPS6KB1, MAPKAPK2, DLG1, FGGY, PRKACB,
CAMKK2, BMP2K, CDK18, IP6K3, SPEG, MAK, VEGFRKDRL, MAPKAPK5, MAP3K14, EPHA5, TESK2, PDK4, MAPK3, ROR2, FYN, UCK1, PLK1, LOC100858386, PRKDC, EPHA7, CAMKK1, TYK2, FES, TJP3, GRK7,
MAP3K8, MAP3K9, PIK3C2A, SETD6, KSR1, PIM1, SIK2, KHK, PRKAA1, PTK2B, DGKK, RYK, A0A8V0ZUU8, GALK2, CLK1, TGFBR2L, BMPR1B, MUSK, A0A8V0ZIN8, MASTL, CDC7, IGF1R, GALK1, TTK, SRPK2,
CSNK1E, STK39, RPS6KA2, LMTK2, TIE1, TLK1, XYLB, CIT, EPHA6, COQ8A, ULK1, CWF19L1, CDK15, JAK2, NTRK1, DGKA, STK11, DCLK1, ABL1, FRK, LTK, CERKL, ICK, EPHA1, EPHB3,
MPP4, CSK, PRKCB, INSR, CAMK2A, CSNK1D, SMG1, SPHK1, RIPK2, PDGFRB, SGK3, PI4KA, JAK3, PRKCQ, PRKCD, CAMK1G, STK16, A0A8V0Y8Z7, MET, MAP2K3, IDNK

Further genes annotated to more specific terms (188):
TK1, SEPHS3, EFEMP1, MYOT, ACVR2B, RFK, MMD2, ETNK2, RIOK1, PFKP, PAPSS2, NME5, CCNK, CPNE3, PFKFB2, MYO3A, NOL9, PGK2, STK4, GUCY2D, ACVR2A, CHEK1, NME1, HKDC1, NADK,
DCAF1, SYK, PXK, GNE, A0A8V0YTN5, PCK1, A0A8V0XCV0, RASSF2, OXSR1, MAPK14, YES1, A0A8V0YD92, NRP2, LOC107055115, CCND3, E1BWT0, STK24, MLKL, STK26, NME7, GUCY2C, TAOK3, NPR2, PPIP5K1, DOLK,
NMRK1, AK1, STK3, LOC107055388, AK5, HK1, STK25, MAPK9, NME2, MAPK4, ALPK3, ITPK1, CHUK, CSNK1A1, PKDCCA, BCR, DCK, PMVK, LRRK1, ETNK1, IKBKE, PIK3R6, NRP1, MYO3AL, LIMK1,
AK2, CSNK1G1, LOC427783, HK3, PKDCCB, AK7, MAP3K2, HTATIP2, MAPKAP1, DGUOK, STK31, MAP4K5, BLK, MAPK11, PAK6, PAK4, RIOK2, ADK, UHMK1, CLP1, Q91348, TK2, GSG2, HK2, PAPSS1,
NME6, TGFBR2, NME8, ALPK1, LIMK2, TOP1, NADK2, CAMK1, FAM20C, BMPR2, MVK, PANK3, RIOK3, PSMA4, TBK1, GCK, PAK5, CHKA, ERBB3, PFKM, AK3, KIT, FGFRL1, BRD2, PPIP5K2,
EPHA10, MLST8, EEF2K, MAP3K3, NRBP1, PDXK, AK8, PGM2L1, MAP4K3, GLYCTK, MAPK12, RPTOR, NT5C2, DCK2, PFKL, MYPN, CIITA, ILK, LOC431640, DTYMK, TNNI3K, NEK2, RPS6KA5, PFKFB4, HOMER2,
N4BP2, DIPK1C, CSNK2A2, PANK2, AK4, SOSTDC1, AK9, LCK, TSSK3, LOC107051359, PFKFB1, CMPK1, FUK, RAF1, PFKFB3, BUB1B, LOC101751669, ALPK2, GRK5, BAZ1B, SEPHS1, RFKL, SGK1, TEX14, IPPK,
CMPK2, TRIM24, DYRK2, FGR, TTBK1, NME3, TAF1, NMRK2, MAPK13, TTBK2, AK6, STKLD1, ABR

GO term: kinase activity
Catalysis of the transfer of a phosphate group, usually from ATP, to a substrate molecule.
Identifier: GO:0016301
Synonyms: phosphokinase activity
Parent terms: is a transferase activity, transferring phosphorus-containing groups
Child terms with annotated genes: lipid kinase activity (35); NAD+ kinase activity (2); adenylylsulfate kinase activity (2); choline kinase activity (1); creatine kinase activity (4); dephospho-CoA kinase activity (2); dolichol kinase activity (1); ethanolamine kinase activity (3); glycerol kinase activity (2); glycerone kinase activity (1); mevalonate kinase activity (1); pantothenate kinase activity (2); phosphoglycerate kinase activity (1); phosphomevalonate kinase activity (1); protein kinase activity (480); selenide, water dikinase activity (2); pyridoxal kinase activity (1); riboflavin kinase activity (2); glycerate kinase activity (1); carbohydrate kinase activity (21); amino acid kinase activity (2); nucleobase-containing compound kinase activity (35); ADP-specific glucokinase activity (1); L-seryl-tRNA(Sec) kinase activity (1); gluconokinase activity (1); acylglycerol kinase activity (1); alkylglycerol kinase activity (2); glucose-1,6-bisphosphate synthase activity (1); fucokinase activity (1); ribosylnicotinamide kinase activity (2); sedoheptulokinase activity (1); triokinase activity (1); nicotinate riboside kinase activity (2); inositol phosphate kinase activity (10)
